PFOCR Pathways 2023
Organism: Homo sapiens
Source: Enrichr
Each entry lists genes read from a pathway figure of a published paper.

PMC5279777 F3: NLRP1B, TRAF6, NLRP3, CCL4, IRAK4, TNF, NLRP1, TAB2
PMC4383338 F9: MKKS, MYD88, IRF3, CD14, TLR4
PMC2928642 F8: PC, RHEB, TSC2, TSC1, LPA
PMC7016599 F2: MAX, GSK3B, APC, ITGB4, BIN1, MYC, ITGA6
PMC5406854 F2: BRD4, FBXW7, MAX, GSK3B, MYC, AURKA, POLI
PMC5613881 F2: LATS2, LATS1, APC, TAFAZZIN, MST1
PMC4385831 F6: RIPK3, TRADD, TNF, TRAF2, RIPK1, RELB
PMC4385926 F9: SMAD3, SPARC, SATB1, CADM1, KLF17, MTDH
PMC4386371 F5: C6, ACOX3, ACOX2, C9, ACOX1, C3
PMC4386979 F2: EGF, CAT, STAT3, PDK1, MTOR, EGFR, JAK2
PMC4387238 F2: FES, PPARA, RHEB, MLST8, TFEB, DEPTOR, MTOR
PMC4387772 F2: CD86, ARG1, CD80, GAPDH-PS15, CTLA4, CD36, GAPDH, ICOS
PMC3994404 F2: SOCS1, STAT1, KIT, STAT3, BTK, PLCG1, GRB2, GRB7
PMC5045492 F2: SULT2A1, POR, STAR, CPD, SULT2A6, SULT2A5, SULT2A4, CYB5A
PMC4389294 F2: EGF, IL6, LIF, FGF2, NGF
PMC4389563 F1: IL6, SHPK, F2, TLR4, HK2
PMC6237576 F3: APC, E2F1, KLF10, MET, SIRT1, FOXP3
PMC4390087 F5: PINK1, GABARAPL1, FUNDC1, BNIP3, OPTN
PMC4390248 F5: GARS1, LDHA, VDAC2, CLU, CALR, PPIB
PMC4391565 F10: POLE, MCM4, MCM5, MCM6, MCM7, MCM2, MCM3
PMC6664200 F1: SHH, SMO, SUFU, PTCH1, GLI2, KIF7, GLI1, GLI3
PMC4391824 F3: SLK, POLE, APC, PRC1, CDC7, SMC3
PMC4392244 F9: PAK2, PAK1, TRIO, BAD, PAK3, TIAM1, CDC42
PMC1785339 F4: GRIA3, ERBB4, PLP1, CASK, PAK3
PMC7156858 F2: NRAS, NF1, HRAS, KRAS, MTOR, EGFR
PMC4393010 F12: MAL, RPE, GAPDH-PS15, CIT, GIP, TKT, GAPDH, CS
PMC4393236 F4: SQLE, ICMT, FNTA, MVD, PCYOX1
PMC6321366 F3: RHEB, MST1, PTEN, TSC2, TSC1
PMC6913448 F1: SRC, SYK, PLP2, BTK, LAT
PMC3367865 F6: GSK3B, APC, SMO, HES1, GLI2, GLI1, GLI3
PMC4394599 F3: GLUD1, MYC, GLS, SIRT4, SLC38A5
PMC3643575 F4: ACD, LOX, LIF, PGC, PGF
PMC4394695 F1: AKT3, IPMK, AKT1, AKT2, PTEN, PDK1
PMC4395138 F1: APP, FAS, FADD, TNF, BID
PMC4395390 F3: FES, FUS, AGL, FASN, FAS, FBL
PMC4395454 F1: MAP2K4, MAP2K3, MAP2K1, MAP2, MAP7, MAP6, CDC42
PMC4396872 F3: MAVS, XIAP, IRF3, NOD2, TAB3, TRAF3, IRF7, TAB2
PMC4397019 F7: PRKCZ, ITGB3, TIMP1, IGF1, PRKCA
PMC6056224 F1: POLN, RAD18, REV1, POLI, MAGEA4
PMC4397736 F1: GLCE, HFE, PGK2, GLUL, ENO2, PGM2
